type vi protein secretion system complex
Homo sapiens, Harmonizome dataset COMPARTMENTS Text-mining Protein Localization Evidence Scores

A complex of proteins that permits the transfer of proteins into the extracellular milieu or directly into host cells via the type VI secretion system. Proteins secreted by this complex do not require an N-terminal signal sequence. (Gene Ontology, GO_0033104)

Set type: cellular component
Association: protein-cellular component associations from automated text-mining of biomedical literature
Measurement: association by text-mining

Genes (29):
- PRKAR1A (protein kinase cAMP-dependent type I regulatory subunit alpha)
- CD151 (CD151 molecule (Raph blood group))
- GP5 (glycoprotein V platelet)
- TLE5 (TLE family member 5, transcriptional modulator)
- SPATA21 (spermatogenesis associated 21)
- EMP3 (epithelial membrane protein 3 (MAM blood group))
- SCIN (scinderin)
- SENP6 (SUMO specific peptidase 6)
- LOXL1 (lysyl oxidase like 1)
- NCAPD3 (non-SMC condensin II complex subunit D3)
- BATF (basic leucine zipper ATF-like transcription factor)
- TP63 (tumor protein p63)
- DDX4 (DEAD-box helicase 4)
- MEFV (MEFV innate immunity regulator, pyrin)
- DNAH8 (dynein axonemal heavy chain 8)
- TLE1 (TLE family member 1, transcriptional corepressor)
- HDAC11 (histone deacetylase 11)
- HRC (histidine rich calcium binding protein)
- VIPR1 (vasoactive intestinal peptide receptor 1)
- MIXL1 (Mix paired-like homeobox)
- CARD17P (caspase recruitment domain family member 17, pseudogene)
- ANOS1 (anosmin 1)
- LRPAP1 (LDL receptor related protein associated protein 1)
- IL17A (interleukin 17A)
- GGT2P (gamma-glutamyltransferase 2, pseudogene)
- RAG2 (recombination activating 2)
- PLG (plasminogen)
- CTSC (cathepsin C)
- LYZ (lysozyme)
